Gene set: protein ubiquitination (GO:0016567)
Species: Caenorhabditis elegans
Database: WormEnrichr library GO Biological Process 2018
Set type: genes annotated to a Gene Ontology biological process

Genes (75):
- F56D2.2 (RBR-type E3 ubiquitin transferase)
- ubc-1 (Ubiquitin-conjugating enzyme E2 1)
- pdr-1 (E3 ubiquitin-protein ligase parkin;RBR-type E3 ubiquitin transferase;Ubiquitin-like domain-containing protein)
- ntl-4 (CCR4-NOT transcription complex subunit 4)
- cyn-4 (Peptidyl-prolyl cis-trans isomerase 4)
- C17H11.6 (RBR-type E3 ubiquitin transferase)
- F10G7.10 (E3 ubiquitin-protein ligase)
- marc-2 (RING-CH-type domain-containing protein)
- ubc-22 (UBiquitin Conjugating enzyme)
- wwp-1 (E3 ubiquitin-protein ligase wwp-1)
- kel-8 (BACK domain-containing protein;BTB domain-containing protein;Kelch-like protein 8)
- ubc-26 (Ubiquitin-conjugating enzyme E2 J2)
- uba-1 (E1 ubiquitin-activating enzyme)
- lin-41 (Protein lin-41)
- ubc-16 (Ubiquitin-conjugating enzyme E2 W)
- ubc-7 (putative ubiquitin-conjugating enzyme E2 7)
- ari-2 (putative E3 ubiquitin-protein ligase ariadne-2)
- apc-11 (Anaphase-promoting complex subunit 11)
- brd-1 (BRCA1-associated RING domain protein 1)
- ubc-12 (NEDD8-conjugating enzyme ubc-12)
- ubr-1 (E3 ubiquitin-protein ligase ubr-1)
- ubc-3 (UBC core domain-containing protein;UBIQUITIN_CONJUGAT_2 domain-containing protein)
- fsn-1 (F-box/SPRY domain-containing protein 1)
- C28G1.10 (UBC core domain-containing protein)
- hecw-1 (E3 ubiquitin-protein ligase hecw-1)
- ubc-20 (UBC core domain-containing protein)
- ubq-2 (Ubiquitin)
- ned-8 (Ubiquitin-like protein NEDD8)
- ari-1.4 (Ariadne domain-containing protein;RBR-type E3 ubiquitin transferase)
- peli-1 (Protein pellino)
- cand-1 (Cullin-associated NEDD8-dissociated protein 1)
- rbx-1 (RING-box protein 1)
- ubc-18 (Ubiquitin-conjugating enzyme E2 ubc-18)
- rnf-113 (putative E3 ubiquitin-protein ligase rnf113)
- ufd-2 (Ubiquitin conjugation factor E4 ufd-2)
- marc-3 (E3 ubiquitin-protein ligase marc-3)
- etc-1 (E3 ubiquitin-protein ligase etc-1)
- vhl-1 (von Hippel-Lindau tumor suppressor homolog)
- ubc-19 (UBC core domain-containing protein)
- ubc-21 (Ubiquitin-conjugating enzyme E2 21)
- Y53G8AR.5 (RING-type domain-containing protein)
- madd-2 (E3 ubiquitin-protein ligase TRIM9)
- ari-1.1 (E3 ubiquitin-protein ligase ari-1.1)
- nhl-1 (RING finger protein nhl-1;RING-type domain-containing protein)
- ubc-13 (Ubiquitin-conjugating enzyme E2 13)
- mib-1 (RING-type domain-containing protein)
- rbx-2 (RING-box protein 2)
- rnf-126 (RING-type E3 ubiquitin transferase)
- ubr-5 (E3 ubiquitin-protein ligase UBR5)
- rnf-5 (E3 ubiquitin ligase rnf-5;RING finger protein 5;RING-type E3 ubiquitin transferase)
- brc-1 (Breast cancer type 1 susceptibility protein homolog;RING-type E3 ubiquitin transferase BRCA1)
- eel-1 (HECT-type E3 ubiquitin transferase)
- ari-1.3 (RBR-type E3 ubiquitin transferase)
- ubc-14 (Ubiquitin-conjugating enzyme E2 G2)
- F52C6.3 (Ubiquitin-like domain-containing protein)
- mgrn-1 (RING-type E3 ubiquitin transferase)
- oxi-1 (Ubiquitin-protein ligase E3B)
- Y49F6B.9 (RBR-type E3 ubiquitin transferase)
- marc-1 (RING-CH-type domain-containing protein)
- let-70 (Ubiquitin-conjugating enzyme E2 2)
- Y92H12A.2 (E3 ubiquitin-protein ligase;HECT-type E3 ubiquitin transferase)
- marc-6 (RING-type E3 ubiquitin transferase)
- tag-314 (RING-type domain-containing protein)
- rps-27A (Ubiquitin-like protein 1)
- chn-1 (E3 ubiquitin-protein ligase CHIP)
- marc-4 (RING-CH-type domain-containing protein)
- marc-5 (RING-CH-type domain-containing protein)
- prx-12 (Peroxisome assembly protein 12)
- ncl-1 (B box-type domain-containing protein;B-box type zinc finger protein ncl-1;RING-type E3 ubiquitin transferase)
- par-2 (RING-type domain-containing protein)
- swah-1 (ANK_REP_REGION domain-containing protein)
- ubq-1 (Ubiquitin-related)
- ari-1.2 (RBR-type E3 ubiquitin transferase)
- F56D2.5 (RBR-type E3 ubiquitin transferase)
- rle-1 (Regulation of longevity by E3 ubiquitin-protein ligase)
